inositol-2,4,5-triphosphate 5-phosphatase activity
Nakaseomyces glabratus CBS 138, Gene Ontology annotations

Catalysis of the reaction: 1D-myo-inositol 2,4,5-trisphosphate + H2O = 1D-myo-inositol 2,4-bisphosphate + phosphate.

Identifier: GO:1990640
Parent terms: is a inositol trisphosphate phosphatase activity
Aspect: molecular function
Evidence codes: IEA electronic annotation

Genes annotated directly (1):
- INP53 (INP53): enables, IEA
